Gene list: cellular response to glucocorticoid stimulus
Species: Homo sapiens
Database: Harmonizome dataset GO Biological Process Annotations 2023
Description: Any process that results in a change in state or activity of a cell (in terms of movement, secretion, enzyme production, gene expression, etc.) as a result of a glucocorticoid stimulus. Glucocorticoids are hormonal C21 corticosteroids synthesized from cholesterol with the ability to bind with the cortisol receptor and trigger similar effects. Glucocorticoids act primarily on carbohydrate and protein metabolism, and have anti-inflammatory effects. (Gene Ontology, GO_0071385)
Link: http://amigo.geneontology.org/amigo/term/GO_0071385
Set type: biological process
Association: gene-biological process associations from curated gene annotations
Measurement: association by literature curation

Genes (18):
- PCK2 (phosphoenolpyruvate carboxykinase 2, mitochondrial)
- BCL2L11 (BCL2 like 11)
- SSTR5 (somatostatin receptor 5)
- ANXA1 (annexin A1)
- AQP1 (aquaporin 1 (Colton blood group))
- ZFP36L1 (ZFP36 like 1 zinc finger CCCH-type)
- KLF9 (KLF transcription factor 9)
- PCK1 (phosphoenolpyruvate carboxykinase 1)
- ISL1 (ISL LIM homeobox 1)
- SSTR4 (somatostatin receptor 4)
- NR3C1 (nuclear receptor subfamily 3 group C member 1)
- FAM107A (family with sequence similarity 107 member A)
- UBE2L3 (ubiquitin conjugating enzyme E2 L3)
- ZFP36L2 (ZFP36 like 2 zinc finger CCCH-type)
- REST (RE1 silencing transcription factor)
- ZFP36 (ZFP36 zinc finger CCCH-type)
- SSTR2 (somatostatin receptor 2)
- HNRNPU (heterogeneous nuclear ribonucleoprotein U)
